fucose metabolic process (GO:0006004)
Drosophila melanogaster, FlyEnrichr library GO Biological Process GeneRIF Predicted zscore

Set type: genes predicted for the term from their co-expression with genes already linked to it

Genes (51):
- 18w (18 wheeler)
- bowl (brother of odd with entrails limited)
- CBP (sarcoplasmic calcium-binding protein)
- Cbp80 (cap binding protein 80)
- Cep135 (Centrosomal protein 135kDa)
- ci (cubitus interruptus)
- CtBP (C-terminal Binding Protein)
- Dlish (Dachs ligand with SH3s)
- dlp (dally-like)
- drl (derailed)
- ds (dachsous)
- ec (echinus)
- ed (echinoid)
- Egfr (Epidermal growth factor receptor)
- en (engrailed)
- exd (extradenticle)
- Fas3 (Fasciclin 3)
- fj (four-jointed)
- ft (fat)
- fz (frizzled)
- fz2 (frizzled 2)
- Gli (Gliotactin)
- grh (grainy head)
- hh (hedgehog)
- hid (head involution defective)
- ihog (interference hedgehog)
- Inx2 (Innexin 2)
- Inx3 (Innexin 3)
- mth (methuselah)
- N (Notch)
- nkd (naked cuticle)
- noc (no ocelli)
- Nrx-IV (Neurexin IV)
- ogre (optic ganglion reduced)
- pon (partner of numb)
- Psi (P-element somatic inhibitor)
- ptc (patched)
- pzg (putzig)
- robo2 (roundabout 2)
- rump (rumpelstiltskin)
- sdk (sidekick)
- Ser (Serrate)
- shg (shotgun)
- sinu (sinuous)
- tkv (thickveins)
- Tollo (tollo)
- trn (tartan)
- uif (uninflatable)
- wg (wingless)
- wls (wntless)
- Wnt5 (Wnt oncogene analog 5)
